Glucagon receptor messenger RNA (GCGR mRNA)
Therapeutic Target Database, clinical trial target

Gene: GCGR
Synonyms: Glucagon receptor (mRNA); GLR (mRNA); GL-R (mRNA)
Class: mRNA target
Function: Regulates the rate of hepatic glucose production by promoting glycogen hydrolysis and gluconeogenesis. Plays an important role in mediating the responses to fasting. Ligand binding causes a conformation change that triggers signaling via guanine nucleotide-binding proteins (G proteins) and modulates the activity of down-stream effectors, such as adenylate cyclase. Promotes activation of adenylate cyclase. Besides, plays a role in signaling via a phosphatidylinositol-calcium second messenger system. G-protein coupled receptor for glucagon that plays a central role in the regulation of blood glucose levels and glucose homeostasis.

Drugs by highest clinical status
Phase 2: ISIS-GCGR; IONIS-GCGR-Rx
Phase 1: ISIS 325568
